Set: NCI-H250
Species: Homo sapiens
Database: Harmonizome dataset COSMIC Cell Line Gene CNV Profiles
Description: disease: carcinoma; classic small cell lung cancer (lung primary) (Cell Line Ontology, CLO_0008078)
Set type: cell line
Association: gene-cell line associations by copy number variation of gene across cell lines
Measurement: copy number variation by microarray

High copy number (1205):
ZNF836, SYT3, SYT5, SHANK1, TNNT1, KCNA7, FTL, ERVV-1, ERVV-2, KIR3DX1, NUP62, NCR1, SIGLEC16, SIGLEC12, SIGLEC10, SIGLEC11, MIR125A, RNU6-64P, UTS2R, LOC100294362, KLK2, KLK3, KLK4, KLK5, KLK6,
KLK8, KLK9, NTF4, KLK12, KLK13, KLK10, KLK11, KLK14, KLK15, HSPBP1, ZNF83, LIN7B, SNAR-F, TEX19, IL11, CLDND2, CGB8, CGB5, CGB7, CGB1, CGB2, LAIR2, SLC6A16, ZNF628, SNAR-G1,
SNAR-G2, TBC1D17, HSD17B14, GP6, RNU6-66P, IGFL1, HIF3A, ZNF701, RAB40B, LRRC4B, ENDOV, ZNF813, CCDC8, KIR3DL3, LILRP2, ZNF816-ZNF321P, FUZ, LOC100129083, TMEM150B, CEACAM18, ZNF677, ARL16, WDR45B, TPM3P9, SNORD88A,
SNORD88B, SNORD88C, MIR99B, TBCD, ZNF702P, TULP2, C19orf81, ZNF534, MIR4324, VSIG10L, TMEM86B, NAT14, KLKP1, TRPM4, CGB3, FCAR, LHB, SGSH, ZNF818P, PPP1R12C, PPP6R1, NLRP7, NLRP2, PPP5C, RDH13,
CD33, ZNF321P, KMT5C, OGFOD3, ZNF480, HRC, SNRNP70, ZNF766, ZNF761, DNAAF3, GYS1, BCAT2, MIR4749, RUVBL2, ZNF347, SIGLEC17P, HEXD, SHISA7, ETFB, PNKP, ZNF611, ZNF610, ATF5, NKG7, HAS1,
UBE2S, BIRC8, SLC26A11, LIM2, ZNF880, CLEC11A, SIGLEC8, SIGLEC9, SIGLEC6, SIGLEC7, LILRB4, LILRB1, SLC16A3, FN3K, FN3KRP, ZNF808, ZNF816, MYBPC2, TMEM277P, EMC10, IGLON5, PPFIA3, TNNI3, FAM90A27P, GAA,
ZNF665, MIR769, EPS8L1, DHDH, ASPDH, METRNL, IGFL3, IGFL2, IGFL4, PTOV1-AS1, SIGLECL1, CARD14, RNF213, MED25, LOC101059948, AKT1S1, NAPSA, LILRA2, LILRA1, JOSD2, PNMA8B, PNMA8A, CD7, MIRLET7E, IL4I1,
C19orf73, PTOV1, BAX, FPR1, FPR2, PPP1R15A, DKFZP434J0226, KLK1, ZNF845, ZNF175, CYBC1, SECTM1, NARF, PTPRH, EIF4A3, COX6B2, ISOC2, MIR4730, ZNF137P, TMEM238, CTU1, ACP4, ZNF578, BRSK1, PLEKHA4,
PPP2R1A, C19orf48P, POLD1, GARIN5A, GARIN5B, PGLYRP1, NUCB1, MIR4751, MIR4750, CCDC40, TMEM190, RPL28, MIR643, CCDC137, SPIB, QTGAL, VN1R2, VN1R4, GPR32, ZNF528, OPA3, ZNF114, CALM3, TRAPPC6A, TMEM160,
SLC17A7, MIR1323, PPP1R13L, CDC42EP5, MEIS3, PVALEF, SNRPD2, MARK4, CHMP6, NPLOC4, CYTH2, MIR523, MIR522, MIR525, BCL2L12, SYNGR4, MIR330, LOC100130370, KLC3, NTN5, LINC00482, BSPH1, VSTM1, ZSWIM9, TEAD2,
CCDC106, ZNF331, MIR150, FBXO46, MIR4740, SSC5D, SNAR-E, SNAR-D, MIR516B2, MIR516B1, MYADM, MIR4739, OSCAR, BAHCC1, NOSIP, EMP3, CBX8, CBX4, CBX2, CLASRP, ERCC1, ERCC2, MIR518A2, SULT2A1, LAIR1,
MIR372, MIR373, PRKD2, BICRA, NOP53, ZNF784, SNORD32A, TBC1D16, PTGIR, MYPOP, ZNF473CR, DPRX, PIH1D1, ZNF541, DKKL1, AP2A1, KASH5, TMEM105, DACT3, BAIAP2, MIR520C, CABP5, MIR520A, MBOAT7, CCDC9,
MIR521-1, MIR521-2, TTYH1, LMTK3, KCNC3, PLA2G4C, GNG8, MIR519D, TSPAN10, ZNF473, SULT2B1, LIG1, FOSB, MIR320E, MIR642B, CARD8, SNORD23, FUT1, MIR338, SNAR-B2, IRF2BP1, DACT3-AS1, NPAS1, TSEN34, KCNJ14,
GEMIN7, ZC3H4, MIR518A1, ADM5, SLC8A2, TSKS, ZNF296, GRWD1, SNORD34, SNORD33, MIR371B, SAE1, PPP1R37, SLC38A10, NKPD1, FAAP100, SYMPK, MIR519A1, MIR519A2, NLRP5, NLRP8, NLRP13, NLRP12, CACNG8, CACNG6,
CACNG7, SNAR-C3, MIR526A2, MIR526A1, DBP, CD37, RCN3, MIR524, MIR527, TPRX1, BLOC1S3, MIR520H, MIR520F, MIR520E, LOC284379, RASIP1, PPP5D1P, SPACA4, SPHK2, TMC4, SNAR-A12, GRIN2D, NOVA2, MIR516A2, MIR516A1,
NDUFAF8, MIR517A, MIR517B, MIR517C, NAPA, TMEM143, MIR3186, MIR642A, CRX, CSNK1D, CA11, ZNF616, FSCN2, CARD8-AS1, FCGRT, AP2S1, ALDH16A1, NDUFA3, SCAF1, VRK3, SELENOW, EML2, RPL13A, LILRB5, LILRB3,
LILRB2, ARHGAP35, MIR520B, PTH2, ELSPBP1, MIR1250, CPT1C, CCDC61, KPTN, RRAS, QPCTL, MIR518C, MIR518B, MIR518E, MIR518D, MIR518F, RTN2, FOXA3, EHD2, MIR498, PRMT1, NANOS2, MIR526B, MIR1283-1, MIR1283-2,
TEPSIN, LINC02078, ACTG1, PRPF31, SACK1E, SNAR-C4, SNAR-C2, NR1H2, EPN1, FGF21, KDELR1, NAPSB, PDE6G, LILRA4, LILRA5, LILRA3, BBC3, ENPP7, ODAD1, SBK2, MAMSTR, ZNF581, ZNF580, GPR4, SNAR-A1,
IZUMO1, IZUMO2, U2AF2, MIR657, RPS11, MIR3065, TFPT, IRF3, PRRG2, CKM, MIR519E, MIR519B, MIR519C, CXCL17, PRKCG, ZNF579, RPL18, FLT3LG, MIR515-1, SNORD35A, SNORD35B, MYH14, MIR520G, MIR520D, ZNF28,
FKRP, PRR12, CNOT3, LENG1, LENG9, LENG8, EXOC3L2, ZNF865, FIZ1, PPM1N, TARM1, POLR1G, MIR4752, MIR3190, MIR3191, OXLD1, MIR5088, BAIAP2-DT, STRN4, LMTK1, VASP, RPS9, NAPA-AS1, GIPR, SLC1A5,
CEACAM1, MIR935, MIR512-2, ZNF524, RFPL4AL1, MIR1292, ETHE1, MIR4531, UBOX5-AS1, XRCC1, BCL3, ZNF417, ZNF416, NAT9, APOC4-APOC2, RFPL4A, LYPD4, LYPD3, PSG8, B9D2, CPXM1, RELB, ZNF841, LOC388553, DDRGK1,
C20orf141, PVR, KCNN4, ZNF428, RABAC1, IRGQ, IRGC, APOC2, APOC1, FKBP1AP1, ZNF549, RBFOX3, ZSCAN4, SRRM5, ZNF134, PCED1A, EBF4, SLC38A12, LGALS3BP, AXL, MRPS26, NHERF1, CEACAM19, CEACAM16, ZNF671,
CD177, EXOSC5, ZNF211, SMG9, NOP56, LOC100379224, ZNF530, MIR4323, LOC100505622, APOC1P1, UBOX5, DMRTC2, GRIK5, CEACAM20, CEACAM21, HNRNPUL1, ZNF649, DMWD, NLRP4, NLRP9, NLRP11, ITPA, SNAR-A3, IDH3B, DNAAF9,
ATP1A3, AVP, GRIN2C, B3GNT8, OXT, ZNF154, ZNF155, ENGASE, GNRH2, CANT1, ZNF613, ZNF615, ZNF614, ZNF552, ZNF550, ZNF551, ZNF234, ZNF230, TGFB1, CBLC, CLPTM1, FDXR, ZNF814, RPTOR, ZNF587B,
RSPH6A, CYP2A13, SNORD110, ARHGEF1, ZNF749, ZNF284, SIX5, C1QTNF1-AS1, ZNF587, ZNF586, PLAUR, FPR3, ZNF432, SLC4A11, TMEM91, RPS19, DMPK, TEX101, CYP2F1, CD79A, CEACAM22P, TMEM239, CCDC97, ZNF574, ZNF575,
ZNF576, ZNF577, ZNF776, ZNF772, ZNF773, LZTS3, C1QTNF1, ZIK1, PHLDB3, BCKDHA, CYP2S1, PINLYP, PRG1, ZNF350, POU2F2, FASTKD5, DMAC2, IGSF23, CEACAM3, CEACAM5, CEACAM4, CEACAM7, CEACAM6, CEACAM8, BCAM,
ZNF221, ZNF222, ZNF223, ZNF224, ZNF225, ZNF226, ZNF227, VN1R1, CADM4, VPS16, ATRN, MIR4316, MIR636, ZNF837, ZNF418, C19orf18, LOC100996291, ZNF497, OTOP3, OTOP2, SYNGR2, ZNF274, LOC100507351, IL40, LOC100128398,
MFSD11, ZSCAN18, ZNF544, FLJ45079, PGS1, TOMM40, DNAH17, DNAH17-AS1, ZNF8, CDR2L, ZSCAN1, ZNF132, CHMP2A, APOE, ATP5PD, TRIM28, CYP2B6, SLC27A5, TIMP2, MGAT5B, FADS6, MIR3678, TK1, TGM3, TGM6,
KCTD2, LOC646862, TMC6, TMC2, TMC8, A1BG-AS1, ZNF343, AFMID, A1BG, ZNF324B, ZNF324, METTL23, ZSCAN22, BIRC5, ZNF233, ZBTB45, NECTIN2, SNORD119, TNRC6C, MRPL58, SRSF2, ZNF584, ZNF329, USH1G, SNRPB,
SLC16A5, GRB2, TMEM235, ZNF256, SOCS3, HID1, MIR4754, ZNF446, ZNF606, RPS5, CYP2G1P, JPT1, GGA3, CYTH1, MRPS7, NUMBL, UBALD2, MXRA7, ITGB4, USP36, TSEN54, SNORD1A, SNORD1B, SNORD1C, SEC14L1,
MIA-RAB4B, CYP2A7, GALK1, H3-3B, NUP85, RAB4B-EGLN2, JMJD6, SNHG16, TBCB, RHBDF2, ITPKC, EGLN2, LOC100287042, PRCD, CYGB, EXOC7, MIF4GD, ACTMAP, SPHK1, GALR2, NT5C, UBE2O, FOXJ1, SRP68, ZNF180,
ZNF235, MIR4738, COQ8B, QRICH2, SEPTIN9, ZACN, ZNF285, RNF157, SNRPA, RAB4B, SLC25A19, RNF157-AS1, POLR2I, SUMO2, OVOL3, MIA, CASKIN2, ARMC7, ZNF229, AANAT, ST6GALNAC2, ST6GALNAC1, PRPSAP1, UPK1A, U2AF1L4,
FBF1, MYO15B, NFKBID, WBP2, ZNF146, NPHS1, SYNE4, SAP30BP, LLGL2, ACOX1, UPK1A-AS1, APLP1, ZNF565, EVPL, ETV2, LOC100134317, ZBTB32, TRIM47, ERLN, SMIM5, HCST, HAUS5, PSENEN, KMT2B, LIN37,
ARHGAP33, UNC13D, PRODH2, THAP8, KIRREL2, SDHAF1, KRTDAP, LRFN3, COX6B1, TRIM65, CLIP3, UNK, CDK3, HSPB6, ALKBH6, MRPL38, RECQL5, RBM42, WDR62, IGFLR1, TYROBP, SCN1B, ZFP14, HPN, ZNF540,
HAMP, LSR, LOC644189, HPN-AS1, CD22, FXYD7, FXYD5, FXYD3, FXYD1, SHKBP1, ZNF569, ZNF566, ZNF260, LOC728752, ZFP82, LGI4, ZNF793, USF2, LOC100128682, FAM187B, TMEM147, ZNF571-AS1, LOC100506469, FFAR2, LTBP4,
GAPDHS, MAG, MIR5196, ZNF570, ZNF571, DMKN, SBSN, SOCS7, ATP4A, LINC00665, FFAR1, ZNF527, GRAMD1A, GARRE1, TSLIG3C, LRP3, SPRED3, PPP1R14A, RASGRP4, PSMD8, KCNK6, GPR179, GGN, ZFP30, SPINT2,
YIF1B, RHPN2, GPI, ZNF792, C19orf33, PDCD2L, SCARNA16, WDR88, DPF1, LSM14A, CATSPERG, GPATCH1, FAAP24, SLC7A10, CHST8, ZNF302, SRCIN1, ACTN4, KCTD15, UBA2, ZNF599, MACF1, EPOP, MIR4734, IFNL4,
ARHGAP23, MIR4726, SPTBN4, SCGB2B3P, SYCN, EIF3K, MAP4K1, ZNF30, LGALS7, NCCRP1, ACP7, ZNF181, SCGB1B2P, SCGB2B2, WTIP, RYR1, LOC400685, CAPN12, MLLT6, PAK4, IFNL2, IFNL3, CEP89, LINC00904, PSMB3,
FBXO17, NFKBIB, HNRNPL, MRPS12, TDRD12, SLC7A9, ECH1, ZNF781, CEBPA, CEBPG, RINL, PDCD5, PIP4K2B, BLVRB, CEBPA-DT, SARS2, PCGF2, SIRT2, ANKRD27, ZNF507, CISD3, RGS9BP, LOC400684, PEPD, LOC100505835,
DPY19L3, FBXO27, LINC00906, CWC25, PLD3, PPIEL, HIPK4, NUDT19, PRX, SERTAD1, SERTAD3, C19orf47, PABPC4, SNORA55, MIR641, COL9A2, CCNP, TTC9B, MAP3K10, AKT2, UQCRFS1, SMAP2, LRFN1, IFNL1, HEYL,
PPT1, NT5C1A, LINC03103, GMFG, BMP8A, ZNF780A, ZNF780B, TMCO2, ZMPSTE24, FBL, RLF, SAMD4B, LGALS13, LEUTX, SUPT5H, MIR4530, DLL3, ZNF546, EID2B, TIMM50, ZFP36, TSHZ3, CAP1, PSMC4, FCGBP,
DYRK1B, HPCAL4, MED29, PLEKHG2, RPS16, EID2, PAF1, SELENOV, LGALS16, LGALS14, LGALS17A, CLC, ZNF536, LOC100129935, PLEKHF1, MFSD2A, POP4, C19orf12, PPIE, OXCT2, BMP8B, VSTM2B, LOC284395, TRIT1, URI1,
CCNE1, LOC284344, SIGLEC14, PSG4, DCXR, RFNG, GPS1, LRRC45, DUS1L, RAC3, ASPSCR1, STRA13, PPP1R27, MYADML2, GCGR, FASN, PCYT2, MAFG, NPB, P4HB, NOTUM, ALYREF, SIRT7, ARHGDIA, PYCR1,
ANAPC11, MAFG-AS1, MCRIP1, KIR3DL1, KIR2DL4, KIR2DS4, SIGLEC5, KIR2DL3, KIR2DL1, ZNF415, ZNF750, KLK7, MRPL12, CCDC57, KIR3DL2, ZNF160, ZNF765, NPTX1, ZNF320, HGS, ZNF468, SLC25A10, FOXK2, ZNF600, ZNF525,
ZNF787, FUT2, ZNF667-AS1, PAFAH1B3, MEGF8, GALP, ZNF582-DT, ZNF667, ZSCAN5A, ZSCAN5B, TMEM145, ZNF583, ZNF582, PRR19, ZNF444, ZNF835, SMIM17, ZNF471, ZNF470, C5AR2, C5AR1, DHX34, CIC, CNFN, FUT2BP,
LIPE, ZFP28, ZNF71, LOC100289650, PSG6, PSG9, LILRA6, ZNF304, ASXL3, ZNF419, LYPD5, ERF, ZIM2, ZIM3, PEG3-AS1, TRAPPC2B, ZNF547, ZNF543, ZNF548, AURKC, LIPE-AS1, GSK3A, ZNF404, MIMT1, ZNF264,
PEG3, ZNF45, ZNF805, DUXA, USP29, ZNF17, ZNF283, PTPRA, DEDD2, ZNF460, LOC100505715, ZNF526, FFAR3, PSG11, PSG7, PSG5, PSG3, PSG1, PSG10P, MZF1, LOC100131691, PSG2, ZNF135, UBE2M, NOL4,
CYP2A6, MIR5011, TMEM94, CAPNS1, COX7A1, ZNF829, ZNF345, ZNF585A, ZNF585B, ZNF383, ZNF790, LOC284412, ZNF790-AS1, ZNF850, ZNF420, ZNF568, ZNF875, ZNF382, ZNF567, ZNF461, ZNF529, LGALS4, LGALS7B, SIPA1L3, LOC644554,
WDR87, ZNF573, LOC100631378, ZNF607, SNORA51

Low copy number (8):
GOLGA8B, LINC00547, LRRIQ3, FPGT, FPGT-TNNI3K, ZNF705A, FAM66A, LOC649352
